Compound: propazine
Species: Homo sapiens
Database: DSigDB
Evidence: PubChem bioassay activity

Targets (1):
- NR1I2 (nuclear receptor subfamily 1 group I member 2): Potency 35.4813 uM
